Organism: Homo sapiens
Source: Alliance of Genome Resources disease annotations
Evidence codes: IEP expression pattern

Associated genes (2):
- CBX7 (chromobox 7): marker, IEP PMID:19706751; IEP PMID:18701502
- MIR21 (microRNA 21): marker, IEP PMID:20956945

Disease: anaplastic thyroid carcinoma
A thyroid gland carcinoma that is composed of undifferentiated cells.
Identifier: DOID:0080522
Synonyms: anaplastic thyroid cancer; anaplastic thyroid cancers; anaplastic thyroid carcinomas; thyroid gland anaplastic carcinoma; thyroid gland undifferentiated (anaplastic) carcinoma
Parent terms: is a thyroid gland carcinoma
